# trunk connective tissue

Organism: Mus musculus
Source: Alliance of Genome Resources curated wild-type expression
Aspect: anatomical structure

Genes expressed here (8):
- Bex1 (brain expressed X-linked 1): (TS23, immunohistochemistry) PMID:26586200
- Fgf9 (fibroblast growth factor 9): (TS22, RNA in situ) PMID:10571691
- Hoxa5 (homeobox A5): (TS22, immunohistochemistry) PMID:35557949
- Pdgfra (platelet derived growth factor receptor, alpha polypeptide): (TS26, immunohistochemistry) PMID:33732701; (TS23, immunohistochemistry) PMID:26586200
- Sema5a (sema domain, seven thrombospondin repeats (type 1 and type 1-like), transmembrane domain (TM) and short cytoplasmic domain, (semaphorin) 5A): (TS23, RNA in situ) PMID:8812066
- Sema5b (sema domain, seven thrombospondin repeats (type 1 and type 1-like), transmembrane domain (TM) and short cytoplasmic domain, (semaphorin) 5B): (TS23, RNA in situ) PMID:8812066
- Tgfbi (transforming growth factor, beta induced): (TS22, RNA in situ) PMID:10913330
- Tnc (tenascin C): (TS22, immunohistochemistry) PMID:35557949

Further genes annotated to more specific terms (1):
Tnmd

Identifier: EMAPA:37252
Parent terms: is a connective tissue; part of trunk
Child terms with annotated genes: back connective tissue (1)
